MTG2 (Saccharomyces cerevisiae): relations recorded in curated interaction databases

MTG2 interacts with SSA1 (IntAct) [PMID 19536198].